inositol phosphate biosynthetic process
Mus musculus, Gene Ontology annotations

The chemical reactions and pathways resulting in the formation of an inositol phosphate, 1,2,3,4,5,6-cyclohexanehexol, with one or more phosphate groups attached.

Identifier: GO:0032958
Synonyms: inositol phosphate anabolism; inositol phosphate biosynthesis; inositol phosphate formation; inositol phosphate synthesis
Parent terms: is a inositol phosphate metabolic process; is a polyol biosynthetic process; is a organophosphate biosynthetic process
Child terms with annotated genes: inositol trisphosphate biosynthetic process (4)
Aspect: biological process
Evidence codes: IBA biological aspect of ancestor; IEA electronic annotation; IMP mutant phenotype; ISO sequence orthology

Genes annotated directly (10):
- Ip6k1 (inositol hexaphosphate kinase 1): acts upstream of or within, ISO PMID:10574768 | involved in, IEA; IBA
- Ip6k2 (inositol hexaphosphate kinase 2): involved in, IMP PMID:24657168; IEA; IBA
- Ip6k3 (inositol hexaphosphate kinase 3): acts upstream of or within, ISO | involved in, IEA; IBA
- Ipmk (inositol polyphosphate multikinase): acts upstream of or within, IMP (occurs in epiblast cell; occurs in inner cell mass) PMID:15939867 | involved in, IEA; IBA
- Ippk (inositol 1,3,4,5,6-pentakisphosphate 2-kinase): involved in, IBA
- Itpka (inositol 1,4,5-trisphosphate 3-kinase A): involved in, IEA; IBA
- Itpkb (inositol 1,4,5-trisphosphate 3-kinase B): involved in, IEA
- Itpkc (inositol 1,4,5-trisphosphate 3-kinase C): involved in, IEA; IBA
- Ppip5k1 (diphosphoinositol pentakisphosphate kinase 1): involved in, IBA
- Ppip5k2 (diphosphoinositol pentakisphosphate kinase 2): involved in, IBA

Further genes annotated to more specific terms (4):
Plcg2, Scp2, Plcg1, Ptafr
